Gene list: mesodermal cell fate specification (GO:0007501)
Species: Drosophila melanogaster
Database: FlyEnrichr library GO Biological Process 2018
Set type: genes annotated to a Gene Ontology biological process

Genes (11):
- abd-A (abdominal A)
- bap (bagpipe)
- C15 (C15)
- dl (dorsal)
- lbe (ladybird early)
- lbl (ladybird late)
- slou (slouch)
- sna (snail)
- tin (tinman)
- twi (twist)
- Ubx (Ultrabithorax)
